Therapeutic Target Database, clinical trial target

Drugs by highest clinical status
Phase 2: CYT-006-AngQb
Phase 1: DA-727 (modulator)
Discontinued in Phase 2: BIBR-363 (modulator); FK-739 (modulator); ETRX-101 (modulator); Elisartan potassium (modulator); ICI-D-8731 (modulator); E-4177 (modulator)
Discontinued in Phase 1: CGP-48369 (modulator); ICI-D-6888 (modulator); DuP-532 (modulator)
Terminated: L-163017 (modulator); FR-149581 (antagonist); BMS-180560 (modulator); WAY-126227 (modulator); KW-3433 (modulator); ZD-7155 (modulator); BIBS-39 (modulator); EXP-6803 (modulator); DMP-811 (modulator); SL-910102 (modulator); BIBS-222 (modulator); SC-51316 (modulator); A-81282 (modulator); ME-3221 (modulator); RWJ-46458 (modulator); CI-996 (modulator); A-81988 (modulator)
Investigative: A-82186 (modulator)

Function: Receptor for angiotensin II. Mediates its action by association with G proteins that activate a phosphatidylinositol- calcium second messenger system.
Target: Angiotensin II receptor (AGTR)
